# Coxsackievirus A18 VP1 protein

Organism: Homo sapiens
Source: Enrichr library Virus-Host PPI P-HIPSTer 2020
Set type: human proteins that interact, or are predicted to interact, with a virus or viral protein
Resource: http://phipster.org/

Genes (42):
- BRCA1 (BRCA1 DNA repair associated)
- RAD23B (RAD23 nucleotide excision repair protein B)
- LILRB1 (leukocyte immunoglobulin like receptor B1)
- YWHAG (tyrosine 3-monooxygenase/tryptophan 5-monooxygenase activation protein gamma)
- KIR3DS1 (killer cell immunoglobulin like receptor, three Ig domains and short cytoplasmic tail 1)
- SRC (SRC proto-oncogene, non-receptor tyrosine kinase)
- SRPK2 (SRSF protein kinase 2)
- ATP1B1 (ATPase Na+/K+ transporting subunit beta 1)
- YWHAB (tyrosine 3-monooxygenase/tryptophan 5-monooxygenase activation protein beta)
- CSNK2A1 (casein kinase 2 alpha 1)
- FASLG (Fas ligand)
- SFN (stratifin)
- NPM1 (nucleophosmin 1)
- ARRB2 (arrestin beta 2)
- STAT3 (signal transducer and activator of transcription 3)
- UBC (ubiquitin C)
- DIAPH1 (diaphanous related formin 1)
- CD8A (CD8 subunit alpha)
- YWHAE (tyrosine 3-monooxygenase/tryptophan 5-monooxygenase activation protein epsilon)
- EP300 (EP300 lysine acetyltransferase)
- UBD (ubiquitin like modifier D)
- CD55 (CD55 molecule (Cromer blood group))
- GRB2 (growth factor receptor bound protein 2)
- FMNL1 (formin like 1)
- ICAM1 (intercellular adhesion molecule 1)
- YWHAH (tyrosine 3-monooxygenase/tryptophan 5-monooxygenase activation protein eta)
- PLCG1 (phospholipase C gamma 1)
- YWHAZ (tyrosine 3-monooxygenase/tryptophan 5-monooxygenase activation protein zeta)
- YWHAQ (tyrosine 3-monooxygenase/tryptophan 5-monooxygenase activation protein theta)
- ATM (ATM serine/threonine kinase)
- PFAS (phosphoribosylformylglycinamidine synthase)
- FN1 (fibronectin 1)
- B2M (beta-2-microglobulin)
- ELAVL1 (ELAV like RNA binding protein 1)
- STAT1 (signal transducer and activator of transcription 1)
- EZR (ezrin)
- LILRB2 (leukocyte immunoglobulin like receptor B2)
- CD4 (CD4 molecule)
- ARHGEF4 (Rho guanine nucleotide exchange factor 4)
- BAG3 (BAG cochaperone 3)
- VCAM1 (vascular cell adhesion molecule 1)
- ITGA4 (integrin subunit alpha 4)
